Disease: ankylosis
Species: Mus musculus
Database: Alliance of Genome Resources disease annotations
Description: An arthropathy where there is a stiffness of a joint, the result of injury or disease. The rigidity may be complete or partial and may be due to inflammation of the tendinous or muscular structures outside the joint or of the tissues of the joint itself.
Identifier: DOID:227
Synonyms: ankyloses
Parent terms: is a arthropathy
Child terms with annotated genes: tarsal-carpal coalition syndrome (1); ankylosing spondylitis (46); Distal Symphalangism (2)
Evidence codes: IEA electronic annotation

Associated genes (1):
- Runx2 (runt related transcription factor 2): marker via orthology, IEA based on Runx2 (Rno)

Further genes annotated to more specific terms (48):
- Thbd (thrombomodulin)
- Vip (vasoactive intestinal polypeptide)
- H2-Q7 (histocompatibility 2, Q region locus 7)
- Adipoq (adiponectin, C1Q and collagen domain containing)
- Tnfrsf1b (tumor necrosis factor receptor superfamily, member 1b)
- Mthfr (methylenetetrahydrofolate reductase)
- H2-Eb1 (histocompatibility 2, class II antigen E beta)
- Kdm5a (lysine demethylase 5A)
- Il6 (interleukin 6)
- H2-M10.1 (histocompatibility 2, M region locus 10.1)
- H2-Aa (histocompatibility 2, class II antigen A, alpha)
- H2-Eb2 (histocompatibility 2, class II antigen E beta2)
- Ano6 (anoctamin 6)
- H2-L (histocompatibility 2, D region locus L)
- H2-Q10 (histocompatibility 2, Q region locus 10)
- Tlr5 (toll-like receptor 5)
- H2-Ab1 (histocompatibility 2, class II antigen A, beta 1)
- Aspn (asporin)
- H2-K1 (histocompatibility 2, K1, K region)
- H2-Q8 (histocompatibility 2, Q region locus 8)
- B2m (beta-2 microglobulin)
- Fcgr4 (Fc receptor, IgG, low affinity IV)
- Cyp1a1 (cytochrome P450, family 1, subfamily a, polypeptide 1)
- Il23r (interleukin 23 receptor)
- Ptger4 (prostaglandin E receptor 4 (subtype EP4))
- Il17a (interleukin 17A)
- Irak1 (interleukin-1 receptor-associated kinase 1)
- Ace (angiotensin I converting enzyme)
- H2-T23 (histocompatibility 2, T region locus 23)
- Gdf5 (growth differentiation factor 5)
- H2-Q2 (histocompatibility 2, Q region locus 2)
- Igfbp3 (insulin-like growth factor binding protein 3)
- H2-M3 (histocompatibility 2, M region locus 3)
- Pgf (placental growth factor)
- H2-Q6 (histocompatibility 2, Q region locus 6)
- H2-M10.2 (histocompatibility 2, M region locus 10.2)
- H2-D1 (histocompatibility 2, D region locus 1)
- Crp (C-reactive protein, pentraxin-related)
- H2-Q4 (histocompatibility 2, Q region locus 4)
- H2-Q1 (histocompatibility 2, Q region locus 1)
- Jak2 (Janus kinase 2)
- H2-M10.4 (histocompatibility 2, M region locus 10.4)
- Nog (noggin)
- Psmb9 (proteasome (prosome, macropain) subunit, beta type 9 (large multifunctional peptidase 2))
- H2-M2 (histocompatibility 2, M region locus 2)
- Tlr4 (toll-like receptor 4)
- Tap2 (transporter 2, ATP-binding cassette, sub-family B (MDR/TAP))
- Tap1 (transporter 1, ATP-binding cassette, sub-family B (MDR/TAP))
